CTD Gene-Disease Associations
Organism: Homo sapiens
Source: Harmonizome
Disease-gene interactions from manually curated literature

Leukocyte-Adhesion Deficiency Syndrome: ITGB2
Gingival Hyperplasia: PDGFB, FGF7
Severe combined immunodeficiency due to adenosine deaminase deficiency: ADA
  Severe combined immunodeficiency (SCID; see this term) due to adenosine deaminase (ADA) deficiency is a form of SCID characterized by profound lymphopenia and very low immunoglobulin levels of all isotypes resulting in severe and recurrent opportunistic infections. (Orphanet Rare Disease Ontology, Orphanet_277)
ANTLEY-BIXLER SYNDROME WITHOUT GENITAL ANOMALIES OR DISORDERED STEROIDOGENESIS: FGFR2, FGFR1
alpha-Thalassemia: HBB, LCRB, HBA1, HBA2
  Alpha thalassemia is a thalassemia involving the genes HBA1and HBA2 hemoglobin genes. (Human Disease Ontology, DOID_1099)
Atrial Septal Defect 5: ACTC1
Pigmented Nodular Adrenocortical Disease, Primary, 1: PRKAR1A
46,XX SEX REVERSAL WITH DYSGENESIS OF KIDNEYS, ADRENALS, AND LUNGS: WNT4
Biliary Atresia: HAMP
  A cholestasis characterized by blockage of the ducts that carry bile from the liver to the gallbladder. (Human Disease Ontology, DOID_13608)
Leiomyomatosis, esophageal and vulval, with nephropathy: COL4A6
Shwachman syndrome: SBDS
  Shwachman-Diamond syndrome (SDS) is a rare multisystemic syndrome characterized by chronic and usually mild neutropenia, pancreatic exocrine insufficiency associated with steatorrhea and growth failure, skeletal dysplasia with short stature, and an increased risk of bone marrow aplasia or leukemic transformation. (Orphanet Rare Disease Ontology, Orphanet_811)
Neuronal Ceroid-Lipofuscinoses: CLN3, TPP1, ATP13A2
MENTAL RETARDATION, X-LINKED 96: SYP
Spinal Muscular Atrophy, Distal, Congenital Nonprogressive: TRPV4
Fibular hypoplasia and complex brachydactyly: GDF5
  An autosomal recessive disease that is characterised by severe reduction or absence of the fibula and complex brachydactyly. (Human Disease Ontology, DOID_0050790)
Granulomatous Disease, Chronic, Autosomal Recessive, Cytochrome B-Negative: CYBA
Gamma-Glutamylcysteine Synthetase Deficiency, Hemolytic Anemia due to: GCLC
Cardioencephalomyopathy, Fatal Infantile, due to Cytochrome C Oxidase Deficiency: SCO2
  A mitochondrial metabolism disease that has_material_basis_in a mutation in the SCO2 gene which encodes a COX assembly factor and results in deficiency of cytochrome c oxidase. (Human Disease Ontology, DOID_0050713)
Purine Nucleoside Phosphorylase Deficiency: PNP
  A combined T cell and B cell immunodeficiency that is a rare autosomal recessive metabolic disorder caused by a mutaion in the PNP gene and characterized mainly by decreased T-cell function. (Human Disease Ontology, DOID_5813)
von Hippel-Lindau Disease: VHL, CCND1
  OMIM mapping confirmed by DO. [LS]. (Human Disease Ontology, DOID_14175)
Hartnup Disease: SLC6A19
  An amino acid metabolic disorder that iis caused by abnormalities of the renal tubules and is characterized especially by aminoaciduria involving only monocarboxylic monoamines, a dry red scaly rash, and episodic muscular incoordination due to the effects of the disease on the cerebellum. (Human Disease Ontology, DOID_1060)
Prostate cancer, familial: HOXB13, CDH1, CHEK2
  A male reproductive organ cancer that is located_in the prostate. (Human Disease Ontology, DOID_10283)
Deafness, Autosomal Recessive 22: OTOA
Mental Retardation, X-Linked 81: MRX81
Lipodystrophy, Congenital Generalized, Type 3: CAV1
SCOLIOSIS, ISOLATED, SUSCEPTIBILITY TO, 5: IS5
Obesity, Abdominal: HSD11B1
Pneumonia, Pneumocystis: IL4, CYP3A4
EPILEPTIC ENCEPHALOPATHY, EARLY INFANTILE, 11: SCN2A
Giant Lymph Node Hyperplasia: IL6
